# Abnormal Heart Atrium Morphology MP:0003105

Organism: Mus musculus
Source: Enrichr library MGI Mammalian Phenotype Level 4 2024
Set type: genes associated with a phenotype
Resource: http://www.informatics.jax.org/

Genes (40):
Dmd, RNR2, Scn5a, Lats2, Th, Ate1, Cited2, Myh6, Rbm20, Dnah11, Megf8, Tbx5, Dll4, Sos1, Isl1, Dlc1, Pitx2, Nkx2-5, Map3k3, Erbb2, Pdgfra, Tie1, Plxnd1, Rap1gds1, Zmynd11,
Maz, Zmiz1, Jup, Gata4, Fig4, Myh10, Kidins220, Cav3, Zfpm2, BIRC8, Vac14, Mypn, Heg1, Pkp2, Slc8a1
